Disease: hydrophthalmos
Species: Mus musculus
Database: Alliance of Genome Resources disease annotations
Description: A primary congenital glaucoma characterized by early onset glaucoma in one or both eyes with elevated intraocular pressure and increased corneal diameter and has symptom early vision loss, increased corneal diameter, and increased corneal thickness. Hydrophthalmus is caused by congenital defects of the trabecular meshwork and anterior chamber angle that block aqueous outflow and raises intraocular pressure, leading to optic nerve atrophy and early vision loss.
Identifier: DOID:11212
Parent terms: is a primary congenital glaucoma; is a open-angle glaucoma; is a Infant, Newborn, Diseases; is a Eye Abnormalities
Child terms with annotated genes: buphthalmos (4)
Evidence codes: IEA electronic annotation

Associated genes (1):
- Cyp1b1 (cytochrome P450, family 1, subfamily b, polypeptide 1): implicated via orthology, IEA based on CYP1B1 (Hsa)

Further genes annotated to more specific terms (3):
- Foxc1 (forkhead box C1)
- Tyr (tyrosinase)
- Lrp2 (low density lipoprotein receptor-related protein 2)
